Organism: Mus musculus (genes given as human orthologs)
Source: Harmonizome dataset Allen Brain Atlas Adult Mouse Brain Tissue Gene Expression Profiles
Set type: tissue
Association: gene-tissue associations by differential expression of gene across tissues
Measurement: gene expression by in situ hybridization

High expression (2):
- TNFAIP6 (TNF alpha induced protein 6)
- EOMES (eomesodermin)

Low expression (121):
CABYR SLC9B2 ILDR1 HOXD10 SLC24A1 PTPN18 DNAI7 RHBG SLC26A1 PPP1R3A MYH7 ZNF384 ZDHHC12 DSG3 EPPIN-WFDC6 GNAT2 SLC6A18 MIS18BP1 ABCA13 MSTO1 BPIFC CEACAM1 POC1B BIRC3 TACR2
A1BG SLC2A9 TAAR5 BNIPL GBX2 PRPF4 NRF1 SLC67A1 GJD3 SAMD3 DAPL1 TBC1D25 ELF4 SLC8B1 FFAR2 RHCG C14orf39 IRF6 IL13RA2 XPNPEP2 IGSF23 GJD4 WDR72 CREBZF LRRC52
HDAC10 TEKT4 MLANA MEP1B LY75 PGLS LAD1 GPR55 RTEL1 NRL PNMA3 CLEC4M NBR1 KDELR2 GGN ZNF394 NPB LY6G5B CLCA4 RPL12 OR4D5 ITGAE IL18RAP NXT2 GP2
NR1H3 ICAM1 LRRC18 SRPK3 BLOC1S4 SLC22A15 EPHX3 ANKRD65 GLDN FAM217A AIF1 GHRH ZNF551 DMRT3 MMP27 STK33 CAST FLT3LG AWAT1 KLRD1 TUBE1 HACD4 PRPS1L1 SNX22 OR4C3
SPAST MOB3A CCDC169-SOHLH2 DENND6A HIGD1A MYO15A ARL9 MBD5 DPY19L2 CORIN CNOT6 PLA2G12A SLC13A1 MZT1 ADAMTS3 OXT MID1 FNDC8 IL33R BATF3 KISS1R

Set: alar plate of evaginated telencephalic vesicle
